Organism: Homo sapiens
Source: Probes & Drugs

Targets (8):
- ADRA2A (adrenoceptor alpha 2A): biochemical pActivity 5.77
- ADRA2B (adrenoceptor alpha 2B): biochemical pActivity 6.2
- DRD2 (dopamine receptor D2): biochemical pActivity 6.02
- DRD3 (dopamine receptor D3): biochemical pActivity 8.43; cellular pActivity 8.0
- DRD4 (dopamine receptor D4): biochemical pActivity 6.89
- HTR1A (5-hydroxytryptamine receptor 1A): biochemical pActivity 6.16
- HTR1B (5-hydroxytryptamine receptor 1B): biochemical pActivity 5.08
- HTR1D (5-hydroxytryptamine receptor 1D): biochemical pActivity 5.78

Compound: pramipexole
